Organism: Homo sapiens
Source: Enrichr library Rare Diseases GeneRIF ARCHS4 Predictions
Set type: genes associated with a disease
Resource: https://www.ncbi.nlm.nih.gov/gene/about-generif

Genes (200):
ALDH2, VEGFB, FZD4, PALM2AKAP2, HSPA12B, RDH5, ITGA7, LRP1, RBP4, CD36, PLAC9, SERPINF1, ADIPOQ, MCAM, UROC1, ARHGEF10L, IRX6, ZCCHC24, CYP4A11, ARHGEF15, LAMB2, GLYAT, C8A, ITIH1, AGPAT2,
ADH1A, LDHD, INF2, MTND4P20, MYO1C, MRAS, TRARG1, C14orf180, SYNPO, RP5-966M1.6, CRTAP, MEOX1, AC255361.1, ECHDC3, NHERF2, LIPE, PLIN1, HRCT1, PC, RAMP2, MGLL, SORBS3, FBLN2, SLC66A2, NAGLU,
BHMT2, SCD, GHR, ACSM5, RXRA, RRAS, THRSP, ACADS, DGAT2, SERPING1, TNS1, CLMP, HSPB6, CCL14, APOA5, EPAS1, H6PD, CD151, ENG, TMT1A, ARHGEF40, CES1, PRXL2A, ALDH1L1, FAH,
PNPLA2, SIK2, CD300LG, SDS, AOX1, ADCY4, ADCY6, CTIF, SCARA5, PXDC1, CHRDL1, BOK, SEC16B, NR1H3, C4B, GYG2, GPD1, AL513122.2, RHOQ, RP5-1052I5.2, PLIN4, ACADVL, ABLIM3, NUCB1, SAA1,
PLXND1, PHLDB1, SLC12A4, RBP7, MTARC2, ITIH5, MAOB, NPR1, ORMDL3, C4A, RHOB, C6, SEMA3G, MTARC1, EHD2, ACOT2, STBD1, ITIH4, FP325317.1, CFD, ACO1, MYL9, MLXIPL, TNS2, AQP7,
MOCS1, SORBS1, CIDEA, ACSL1, LIMS2, PFKFB3, LEP, GPT, WNT11, GSN, C8B, MGAT1, GYS2, SOD3, ADRA2A, BTNL9, EPHX1, GPR146, VWF, SLC7A10, CLEC3B, DPT, ST6GALNAC6, AIFM2, PCK1,
KCNIP2, AQP1, PLAAT5, FHL1, TNXB, CIDEC, ACSS2, PCOLCE2, HTRA1, C3P1, ADIRF, C1QTNF1, FABP4, CEBPA, ADH1B, CD81, CYB5R3, G0S2, ANGPTL2, RETSAT, ACACB, TSPAN4, APOC1, RAMP3, DEFB132,
RAPGEF3, EGFL6, ECM2, PALMD, LGALS12, GPX4, DDR2, SLC19A3, DOCK6, ALDH4A1, PHLDA3, MAT1A, TIMP4, PFKFB1, GPAM, TMEM37, LPL, GPIHBP1, PPP1R1A, TSKU, FMOD, AOC3, TNMD, RARRES2, MRAP

Set: Wallenberg syndrome
